Organism: Mus musculus
Source: Alliance of Genome Resources disease annotations
Evidence codes: IEA electronic annotation; TAS traceable author statement

Associated genes (1):
- Snap29 (synaptosomal-associated protein 29): implicated, TAS (Snap29<tm1b(EUCOMM)Wtsi>) PMID:26747696; TAS (Snap29<tm1c(EUCOMM)Wtsi>) PMID:26747696 | implicated via orthology, IEA based on SNAP29 (Hsa), snap29 (Dre)

Disease: CEDNIK syndrome
A syndrome that has material basis in homozygous mutation in the SNAP29 gene and characterized by a unique constellation of clinical manifestations including microcephaly, severe neurologic impairment, psychomotor retardation, failure to thrive, facial dysmoprhism, palmoplantar keratoderma and late-onset ichthyosis.
Identifier: DOID:0060337
Synonyms: cerebral dysgenesis, neuropathy, ichthyosis and keratoderma syndrome; cerebral dysgenesis, neuropathy, ichthyosis, and palmoplantar keratoderma syndrome
Parent terms: is a autosomal recessive disease; is a palmoplantar keratosis; is a Neurocutaneous Syndromes
